# AQP3

Organism: Homo sapiens
Source: miEAA, miRTarBase mature

microRNAs (50):
hsa-miR-1236-3p, hsa-miR-1277-5p, hsa-miR-185-5p, hsa-miR-3125, hsa-miR-3159, hsa-miR-3163, hsa-miR-370-3p, hsa-miR-3916, hsa-miR-4641, hsa-miR-4643, hsa-miR-4753-3p, hsa-miR-4789-3p, hsa-miR-548a-5p, hsa-miR-548ab, hsa-miR-548ad-5p, hsa-miR-548ae-5p, hsa-miR-548ak, hsa-miR-548am-5p, hsa-miR-548ap-5p, hsa-miR-548aq-5p, hsa-miR-548ar-5p, hsa-miR-548as-5p, hsa-miR-548au-5p, hsa-miR-548ay-5p, hsa-miR-548az-5p,
hsa-miR-548b-5p, hsa-miR-548bb-5p, hsa-miR-548c-5p, hsa-miR-548d-5p, hsa-miR-548h-5p, hsa-miR-548i, hsa-miR-548j-5p, hsa-miR-548n, hsa-miR-548o-5p, hsa-miR-548t-5p, hsa-miR-548w, hsa-miR-548y, hsa-miR-559, hsa-miR-615-3p, hsa-miR-6515-3p, hsa-miR-653-5p, hsa-miR-6809-3p, hsa-miR-6859-5p, hsa-miR-6869-5p, hsa-miR-6882-3p, hsa-miR-6893-3p, hsa-miR-8485, hsa-miR-874-3p, hsa-miR-877-5p, hsa-miR-889-3p
